Gene set: cfb
Organism: Homo sapiens
Source: Harmonizome dataset GeneRIF Biological Term Annotations
Set type: biological term
Association: gene-biological term associations from literature-supported statements describing functions of genes
Measurement: association by literature curation
complement factor B. This gene encodes complement factor B, a component of the alternative pathway of complement activation. Factor B circulates in the blood as a single chain polypeptide. Upon activation of the alternative pathway, it is cleaved by complement factor D yielding the noncatalytic chain Ba and the catalytic subunit Bb. The active subunit Bb is a serine protease which associates with C3b to form the alternative pathway C3 convertase. Bb is involved in the proliferation of preactivated B lymphocytes, while Ba inhibits their proliferation. This gene localizes to the major histocompatibility complex (MHC) class III region on chromosome 6. This cluster includes several genes involved in regulation of the immune reaction. Polymorphisms in this gene are associated with a reduced risk of age-related macular degeneration. The polyadenylation site of this gene is 421 bp from the 5' end of the gene for complement component 2. [provided by RefSeq, Jul 2008] (NCBI Entrez Gene Database, 629)

Genes (9):
CFB, CFI, C3, CFHR5, CFHR3, CFH, CFHR1, ARMS2, C2
